conditioned place preference
Macaca mulatta, Gene Ontology annotations

The associative learning process by which an animal learns and remembers an association between a neutral, unchanging environment and a putatively rewarding, internal state produced by a xenobiotic or drug.

Identifier: GO:1990708
Parent terms: is a associative learning
Aspect: biological process
Evidence codes: IEA electronic annotation

Genes annotated directly (1):
- SLC1A1 (solute carrier family 1 member 1): involved in, IEA
